UK-356618
Homo sapiens, DSigDB

Evidence: Therapeutic Target Database

Inhibitor (5):
MMP13 MMP14 MMP2 MMP3 MMP9
